GO term: Cajal body
Species: Rattus norvegicus
Database: Gene Ontology annotations
Description: A class of nuclear body, first seen after silver staining by Ramon y Cajal in 1903, enriched in small nuclear ribonucleoproteins, and certain general RNA polymerase II transcription factors; ultrastructurally, they appear as a tangle of coiled, electron-dense threads roughly 0.5 micrometers in diameter; involved in aspects of snRNP biogenesis; the protein coilin serves as a marker for Cajal bodies. Some argue that Cajal bodies are the sites for preassembly of transcriptosomes, unitary particles involved in transcription and processing of RNA.
Identifier: GO:0015030
Synonyms: coiled body
Parent terms: is a nuclear ribonucleoprotein granule
Aspect: cellular component
Evidence codes: IBA biological aspect of ancestor; IDA direct assay; IEA electronic annotation; ISO sequence orthology; ISS sequence or structural similarity

Genes annotated directly (9):
- Hnrnpa2b1 (heterogeneous nuclear ribonucleoprotein A2/B1): located in, IDA PMID:23184978
- Zpr1 (ZPR1 zinc finger): is active in, IBA | located in, IEA; ISO
- Fbl (fibrillarin rRNA 2'-O-methyltransferase): is active in, IBA | located in, IDA PMID:11135260; ISO
- Toe1 (target of EGR1, exonuclease): is active in, IBA | located in, IEA; ISO
- Ewsr1 (EWS RNA-binding protein 1): located in, IDA PMID:14597228
- Wrap53 (WD repeat containing, antisense to TP53): is active in, IBA | located in, ISS; IEA; ISO
- Dkc1 (dyskerin pseudouridine synthase 1): located in, IDA PMID:7798307; IEA; ISO
- Fbll1 (fibrillarin like rRNA 2'-O-methyltransferase 1): is active in, IBA
- Smn1 (survival of motor neuron 1, telomeric): is active in, IBA | located in, ISS; IEA; ISO

Genes annotated directly: located in, IEA; ISO (20):
- Angel2 (angel homolog 2)
- Cdk2 (cyclin dependent kinase 2)
- Eftud2 (elongation factor Tu GTP binding domain containing 2)
- Ell (elongation factor for RNA polymerase II)
- Gemin4 (gem (nuclear organelle) associated protein 4)
- Ice1 (interactor of little elongation complex ELL subunit 1)
- Ice2 (interactor of little elongation complex ELL subunit 2)
- Isg20 (interferon stimulated exonuclease gene 20)
- Nop58 (NOP58 ribonucleoprotein)
- Npat (nuclear protein, co-activator of histone transcription)
- Oip5 (Opa interacting protein 5)
- Prpf3 (pre-mRNA processing factor 3)
- Prpf31 (pre-mRNA processing factor 31)
- Prpf4 (pre-mRNA splicing tri-snRNP complex factor PRPF4)
- Sart1 (spliceosome associated factor 1, recruiter of U4/U6.U5 tri-snRNP)
- Sart3 (spliceosome associated factor 3, U4/U6 recycling protein)
- Scarna13 (small Cajal body-specific RNA 13)
- Ush1g (USH1 protein network component sans)
- Vrk1 (VRK serine/threonine kinase 1)
- Zc3h8 (zinc finger CCCH type containing 8)

Genes annotated directly: located in, ISO (11):
Srrm2, Lsm10, Uspl1, Fmr1, Terc, Hinfp, Nolc1, Snrpc, Scarna10, Zfp473, Coil

Genes annotated directly: located in, ISS; IEA; ISO (4):
- Lsg1 (large 60S subunit nuclear export GTPase 1)
- Siral1 (SIR2 antiphage like 1)
- Habp4 (hyaluronan binding protein 4)
- Ak6 (adenylate kinase 6)

Genes annotated directly: located in, IEA (40):
Scarna11, LOC120093051, Scarna14l2, Snora38, Scarna4, Hspb7, LOC120101256, Hmbox1, Scarna15, ENSRNOG00000067857, Frg1, Scarna3, Tgs1, Scarna14l3, Phax, Scarna14l1, Scarna23l2, LOC120096113, Scarna17, LOC120096791, Smndc1, Scarna1, Scarna14, Scarna8, Anks1b,
Scarna23l1, Xpo1, LOC120102093, Scarna21, LOC120099448, Mir1843b, LOC120096124, LOC120093055, LOC120095731, Ddx46, LOC120099463, LOC120098009, Gar1, Scarna4l2, Garin3

Shown not to apply (1):
- Shq1 (SHQ1, H/ACA ribonucleoprotein assembly factor): located in, ISO
